iron ion transmembrane transporter activity
Candida dubliniensis CD36, Gene Ontology annotations

Enables the transfer of iron (Fe) ions from one side of a membrane to the other.

Identifier: GO:0005381
Synonyms: iron cation channel activity; iron channel activity; iron transporter activity; transmembrane iron ion permease activity; transmembrane iron permease activity
Parent terms: is a transition metal ion transmembrane transporter activity
Child terms with annotated genes: ferrous iron transmembrane transporter activity (1)
Aspect: molecular function
Evidence codes: IEA electronic annotation

Genes annotated directly (3):
- FTR2 (Ftr2p): enables, IEA
- FTH2 (Fth2p): enables, IEA
- FTH1 (Fth1p): enables, IEA

Further genes annotated to more specific terms (1):
- FTR1 (high-affinity iron permease)
